# ophthalmoplegia

Organism: Saccharomyces cerevisiae S288C
Source: Alliance of Genome Resources disease annotations
Evidence codes: ISS sequence or structural similarity

Paralysis of one or more of the ocular muscles due to disorders of the eye muscles, neuromuscular junction, supporting soft tissue, tendons, or innervation to the muscles.

Associated genes (1):
- KRS1 (lysine--tRNA ligase KRS1): implicated, ISS based on KARS1 (Hsa) PMID:31192300

Further genes annotated to more specific terms (17):
- AAC3 (ADP/ATP carrier protein AAC3)
- AAC1 (ADP/ATP carrier protein AAC1)
- tL(UAA)Q (tRNA-Leu)
- NHP10 (Nhp10p)
- DNA2 (bifunctional ATP-dependent DNA helicase/ssDNA endodeoxyribonuclease DNA2)
- PET9 (ADP/ATP carrier protein PET9)
- TOP3 (DNA topoisomerase 3)
- MYO1 (myosin 1)
- MIP1 (DNA-directed DNA polymerase gamma MIP1)
- RNR1 (ribonucleotide-diphosphate reductase subunit RNR1)
- RNR2 (ribonucleotide-diphosphate reductase subunit RNR2)
- RNR3 (ribonucleotide-diphosphate reductase subunit RNR3)
- RNH1 (RNA-DNA hybrid ribonuclease)
- RNR4 (ribonucleotide-diphosphate reductase subunit RNR4)
- TUB2 (beta-tubulin)
- OGG1 (8-oxoguanine glycosylase OGG1)
- SOD1 (superoxide dismutase SOD1)

Identifier: DOID:539
Synonyms: External Ophthalmoplegia; external ophthalmoplegias; extraocular muscle paralysis; eye movement paralysis; Internal Ophthalmoplegia; Internal Ophthalmoplegias
Parent terms: is a ocular motility disease; is a Paralysis
Child terms with annotated genes: congenital fibrosis of the extraocular muscles (1); congenital myopathy 6 (1); sensory ataxic neuropathy, dysarthria, and ophthalmoparesis (1); chronic progressive external ophthalmoplegia (13); progressive supranuclear palsy (2)
